Organism: Mus musculus (genes given as human orthologs)
Source: Harmonizome dataset MPO Gene-Phenotype Associations
Set type: phenotype
Association: gene-phenotype associations from phenotyping studies of knockout mice
Measurement: association by various assays depending on phenotype

Genes (70):
AP2B1, DNAH11, ECE1, PAX3, SEC24B, TFAP2A, PCSK5, DNAAF3, LEFTY1, FGF19, PAXIP1, PITX2, MGRN1, JUN, MKS1, LTBP1, NDST1, EDNRA, IFT140, CRKL, FBLN5, KIF7, IFT27, TBX1, MRTFB,
FUZ, GBX2, SEMA3C, DNAH5, CPLANE1, CCDC39, TAB1, ZIC3, TGFBR1, CITED2, NRP1, VANGL2, TGFB2, BMPR2, FOXC2, FOXC1, VEGFA, CHD7, ALDH1A2, PRDM1, MEGF8, KAT6A, EYA1, NPRL3, TMEM67,
LRP2, HOXA1, TGFBR2, DRC1, CXCR4, CFC1, LMNA, ODAD2, RIPPLY3, ATMIN, PLXND1, PRRX1, CHRD, GJA5, FBLN1, DNM2, TBC1D32, RERE, INVS, FLNA

Gene set: abnormal aortic arch morphology
any structural anomaly of the convex portion of the aorta between the ascending and descending parts of the aorta; branches from it include the brachiocephalic trunk, the left common carotid artery, and the left subclavian artery; the brachiocephalic trunk further splits to form the right subclavian artery and the right common carotid artery (Mammalian Phenotype Ontology, MP_0004113)
Link: http://www.informatics.jax.org/searches/Phat.cgi?id=MP:0004113
